Organism: Homo sapiens
Source: Enrichr library TargetScan microRNA 2017
Set type: predicted targets of a microRNA
Resource: http://www.targetscan.org/

Genes (569):
PDLIM2, NEUROD4, ARF3, DDX3Y, RAB3B, MORN3, NUP210L, MRPL35, TMPPE, NAV2, NANOS2, CACTIN, VMA21, CYB5R3, FAM76B, CHD5, C2CD4C, ISX, DACH2, CNTNAP2, DUSP8, IGSF9B, CECR2, VWA1, MAPKAP1,
NSL1, CCDC85C, RND2, AGO2, ZNF282, ENDOV, LSAMP, TNFRSF1B, ZSCAN2, SMAD7, KDSR, C15orf62, WDR72, CRTAM, IL21R, AQP7, SDR42E1, FBXO10, TRMT9B, LRP3, EDN2, APH1A, OSM, RFTN1, GOLGA7B,
PAPSS2, ABL1, CPLX1, SLC25A10, CLCN3, OSBP2, SH3PXD2B, TECPR2, BCLAF1, INPP4A, RHOBTB2, MXD4, CDCA5, EFNA5, FAIM2, TENT5A, ZFR2, RNF41, NHLRC1, PAX5, DENR, CBY2, UNC13A, CARD19, ERO1B,
BEST2, CNTN2, PNN, GLT1D1, EDA, HSPB7, DCLK1, NADSYN1, ANAPC2, SNHG28, RAB35, PPARGC1B, ERAP1, ZXDC, PIP5K1C, EOLA1, CALU, GLRX5, ZSWIM4, RAB15, MRE11, IL1RAPL1, PAX2, RERE, SLC7A1,
DCLRE1B, TOR2A, DRC4, HPSE, KDM4B, HEYL, PABPC1L2A, LY9, FUBP3, ZNF672, LARP1, MBD1, SHD, ACTC1, STMN3, KCNJ10, NMUR1, MOBP, DCLRE1C, MRAS, EIF4G1, LENG8, SAP30BP, NDOR1, OTULIN,
NCS1, DLGAP2, MICAL3, TXNL4B, SOX13, PDE4D, PPIA, PGAP1, PDK3, PITPNM2, RPGRIP1L, MTRF1L, SMCR8, GRK3, BAHCC1, MYL4, RIMBP2, EIF1, CELF1, NAT1, KMT5A, STAC2, DNAJB12, XAF1, CEACAM16,
ITPRIP, ITGA10, SSNA1, DLL1, NATD1, TULP4, KLF16, ST3GAL1, SYS1, ARHGAP28, WFIKKN2, IP6K1, ANO7, SH2D4B, PHLDA1, PPP2R5C, CXCL5, GPD1L, DEPDC5, STAT5B, PIRT, FAM153B, LMO1, RAB11FIP4, HTT,
PRODH, RAB5IF, QTMAN, HID1, SLX4, ATOH7, NSD2, PPP5C, FOXK1, SLC35E2B, LMBR1, RIC8A, NFIX, INPP5F, NLGN3, SLC44A5, SIM2, IRS2, MGRN1, FZD1, ZNF512B, MIP, NTM, FBXO31, SLC25A36,
PKDCC, HAPLN4, SERPINB13, LIN54, DMWD, MDM2, FAM89A, CYTH4, HOXC11, UTY, SNX8, TRAF3, RHOH, KIF1B, SREK1IP1, SIGLEC1, CIBAR2, TRPS1, IQGAP1, PLEKHG4B, NTRK2, INTS1, TAB1, SLC36A1, DGKD,
NSMF, DCAF8L1, POU2AF1, BCL7A, ZNF490, KCNK17, RBKS, TM9SF4, GATD1, GARIN1B, LDLRAD4, FXR2, EFR3A, BET1L, KDM2A, THY1, LIMD2, ADARB2, C1orf159, ZNF395, LARP6, TLN2, TATDN2, ANKRD33B, ATXN1,
ZNF488, BIRC5, RSPO4, SLC25A4, MRPL11, NME5, PAQR3, MEF2D, RAB40C, WNT1, LYPD3, PPP1R16B, SEMA6C, IPO11, CADPS, OTUD3, RFX2, ARID3B, MLEC, N4BP1, SLC39A3, GNAO1, ZBTB34, XPR1, MACROD2,
CRCP, RPA1, TRMT44, UVSSA, PRUNE1, PHETA1, KLHL30, CYTH3, EFNB3, KLHL3, SNRNP25, GET1, FBXL19, ASRGL1, CDK18, NOL12, CPT1B, TNFRSF13B, CACNG7, ZNF865, CBX7, FADS6, ADM2, GET4, UBE2Z,
GALNTL6, MAPK8IP2, CRTAP, NIPA1, ZNF532, JAKMIP3, RRP7A, CDC50B, IQSEC1, DCAF4, ERI1, VSX2, JPH3, VRTN, LHFPL3, FOXN3, SOX11, GNLY, PIK3C2B, GALP, APMAP, LRRC74A, RIMS3, SMOX, MRTFB,
TTYH3, WDR5, SECTM1, DDX20, OLFM4, SPIRE1, EFNB2, CORO1B, PRLR, MLC1, LITAF, ZNF620, OR7D2, KCTD2, CYP8B1, TTC38, IL2RB, SLC25A24, MYLK4, THRB, SLC25A47, VPS13C, ZYX, LGALS12, HOXD11,
ESPNL, LRFN1, ZFP41, MLLT1, FIBP, PAPOLG, PICK1, CLASP1, KLK6, P2RY8, ZNF536, TTYH2, TBC1D3G, PTGDR2, CAMKV, TAPBP, SOX9, R3HDM4, ARHGAP32, MARCO, STK4, NF2, TMEM119, SLC25A1, CYTH1,
ANXA11, PAPPA2, TRIM58, LIN7C, SERTAD1, TOX2, KLK3, SYN1, OR9Q1, SERPINF2, RABL6, IFFO2, ADM5, PPP1R3B, ABLIM3, ISLR2, ZNF783, NACC1, CNST, PDLIM4, CARHSP1, PCSK2, CHRAC1, EVI5L, HECA,
CARM1, TLL2, SGTA, CD300LB, AGPAT3, EBI3, NISCH, GPC3, C14orf180, SLC12A5, ATOH8, SFTPB, CHMP1A, TRPM2, TNRC6C, OSBPL2, POFUT2, EDN1, DYNC1LI2, CADM2, NLE1, RAB14, SPOCK2, PYGM, TAL1,
FAM163A, VAMP1, TENM4, PTCD3, ANGPT4, GPR173, HOXA3, ZBTB47, CCDC106, LRCH1, RAB11FIP3, NMT1, GPR156, TMEM184B, IYD, C9orf85, MCPH1, SYTL5, ARHGAP39, IBA57, C11orf87, RGL2, MEST, MAPK11, TNN,
SELENOI, HIVEP3, CDS2, SLC24A4, SLC25A12, DAP, ELL, MAP9, DNAL4, MAPK1, EPG5, KRTAP5-2, ZNF527, EDDM3A, PELI2, DRC8, TBC1D3B, MYO1B, SLC9A1, RPRD2, SCAMP4, CLEC4F, CYB5B, GNL3L, FSTL4,
P2RX1, CDH8, OTP, LARP4B, NRL, SZT2, ODF2, PDAP1, MTCL1, RBAK, PLXNA4, DELE1, PPP1R12B, GEN1, HERC2, PSMF1, LMTK2, RRP36, ATP2B3, ZNF407, ZBTB42, KIAA1671, RGS12, MBD3, ELOVL5,
FEZF2, MCTP2, SLC66A2, DPYD, CSMD2, TBC1D14, ZNRF3, FHIP2A, TIMM13, JUND, IGF2, ANKS1B, S1PR3, CACNB1, HOXB13, INPP5D, UNC5CL, SLC9A8, SEZ6L, RCC2, FANCA, SLC7A5, ANK1, NAA60, AK2,
CMTM4, PARVG, NME3, IL27, ZNF264, PGPEP1, DNMBP, ATG2B, ZNF714, SNTA1, CSNK1E, ASB1, SOX17, GRAMD4, REEP6, MAFG, EEF2, CLDN2, XKR4, UBN2, PLA2G5, ZNF587, GDI1, TFEB, NFATC1,
GP2, SPPL2B, SPNS3, NEBL, NRG4, POU2F2, TLR6, FRS2, CCNP, LRRC15, PER3, SMYD4, ZDHHC3, IMPG2, TTLL12, SFT2D3, CD68, NCAM1, LCN10

Gene set: hsa-miR-3131
